Organism: Homo sapiens
Source: miEAA, miRTarBase mature

microRNAs (11):
hsa-miR-124-3p, hsa-miR-149-5p, hsa-miR-181b-5p, hsa-miR-23b-3p, hsa-miR-31-5p, hsa-miR-331-3p, hsa-miR-484, hsa-miR-615-3p, hsa-miR-7-5p, hsa-miR-92a-3p, hsa-miR-940

microRNA set: ILF2
